# Acute myeloid leukemia with t(8;21)(q22;q22) translocation ORPHA:102724

Organism: Homo sapiens
Source: Enrichr library Orphanet Augmented 2021
Set type: genes associated with a disease
Resource: http://www.orphadata.org/

Genes (105):
- ADORA3 (adenosine A3 receptor)
- AIF1 (allograft inflammatory factor 1)
- AOAH (acyloxyacyl hydrolase)
- ARHGEF6 (Rac/Cdc42 guanine nucleotide exchange factor 6)
- ATP8B4 (ATPase phospholipid transporting 8B4 (putative))
- BTK (Bruton tyrosine kinase)
- C1QA (complement C1q A chain)
- C1QB (complement C1q B chain)
- C1QC (complement C1q C chain)
- CCR2 (C-C motif chemokine receptor 2)
- CD163 (CD163 molecule)
- CD300A (CD300a molecule)
- CD300LF (CD300 molecule like family member f)
- CD302 (CD302 molecule)
- CD36 (CD36 molecule (CD36 blood group))
- CD4 (CD4 molecule)
- CD93 (CD93 molecule)
- CEBPA (CCAAT enhancer binding protein alpha)
- CELF2 (CUGBP Elav-like family member 2)
- CLEC10A (C-type lectin domain containing 10A)
- CLEC12A (C-type lectin domain family 12 member A)
- CLEC5A (C-type lectin domain containing 5A)
- CLEC9A (C-type lectin domain containing 9A)
- CPA3 (carboxypeptidase A3)
- CSF1R (colony stimulating factor 1 receptor)
- CSF2RB (colony stimulating factor 2 receptor subunit beta)
- CSF3R (colony stimulating factor 3 receptor)
- CTSG (cathepsin G)
- CX3CR1 (C-X3-C motif chemokine receptor 1)
- CYBB (cytochrome b-245 beta chain)
- ELANE (elastase, neutrophil expressed)
- F13A1 (coagulation factor XIII A chain)
- FCER1A (Fc epsilon receptor Ia)
- FCER1G (Fc epsilon receptor Ig)
- FCGR1A (Fc gamma receptor Ia)
- FCGR1BP (Fc gamma receptor Ib, pseudogene)
- FCGR2C (Fc gamma receptor IIc (gene/pseudogene))
- FCGR3A (Fc gamma receptor IIIa)
- FES (FES proto-oncogene, tyrosine kinase)
- FGL2 (fibrinogen like 2)
- FLT3 (fms related receptor tyrosine kinase 3)
- FRY (FRY microtubule binding protein)
- GAPT (GRB2 binding adaptor protein, transmembrane)
- GAS7 (growth arrest specific 7)
- GGTA1P
- GOLGA8N (golgin A8 family member N)
- HBB (hemoglobin subunit beta)
- HCK (HCK proto-oncogene, Src family tyrosine kinase)
- HDC (histidine decarboxylase)
- HGF (hepatocyte growth factor)
- HK3 (hexokinase 3)
- HPGDS (hematopoietic prostaglandin D synthase)
- HRH2 (histamine receptor H2)
- IRAK3 (interleukin 1 receptor associated kinase 3)
- IRF8 (interferon regulatory factor 8)
- ITGAM (integrin subunit alpha M)
- KIT (KIT proto-oncogene, receptor tyrosine kinase)
- LAIR1 (leukocyte associated immunoglobulin like receptor 1)
- LCP2 (lymphocyte cytosolic protein 2)
- LILRA1 (leukocyte immunoglobulin like receptor A1)
- LILRB2 (leukocyte immunoglobulin like receptor B2)
- LMO2 (LIM domain only 2)
- LST1 (leukocyte specific transcript 1)
- LYZ (lysozyme)
- MNDA (myeloid cell nuclear differentiation antigen)
- MPEG1 (macrophage expressed 1)
- MPO (myeloperoxidase)
- MRC1 (mannose receptor C-type 1)
- MS4A14 (membrane spanning 4-domains A14)
- MS4A4A (membrane spanning 4-domains A4A)
- MS4A6A (membrane spanning 4-domains A6A)
- MS4A7 (membrane spanning 4-domains A7)
- MYO1F (myosin IF)
- NCF4 (neutrophil cytosolic factor 4)
- P2RX1 (purinergic receptor P2X 1)
- P2RY13 (purinergic receptor P2Y13)
- P2RY14 (purinergic receptor P2Y14)
- PARVG (parvin gamma)
- PECAM1 (platelet and endothelial cell adhesion molecule 1)
- PLEK (pleckstrin)
- PLVAP (plasmalemma vesicle associated protein)
- PLXDC2 (plexin domain containing 2)
- RAB44 (RAB44, member RAS oncogene family)
- RGS18 (regulator of G protein signaling 18)
- RNASE2 (ribonuclease A family member 2)
- RNASE3 (ribonuclease A family member 3)
- RNASE6 (ribonuclease A family member 6)
- RUNX1 (RUNX family transcription factor 1)
- RUNX1T1 (RUNX1 partner transcriptional co-repressor 1)
- S100A8 (S100 calcium binding protein A8)
- SELP (selectin P)
- SIGLEC1 (sialic acid binding Ig like lectin 1)
- SLA (Src like adaptor)
- SPI1 (Spi-1 proto-oncogene)
- STAB1 (stabilin 1)
- SYK (spleen associated tyrosine kinase)
- TFEC (transcription factor EC)
- TIFAB (TIFA inhibitor)
- TLR2 (toll like receptor 2)
- TLR8 (toll like receptor 8)
- TPSAB1 (tryptase alpha/beta 1)
- TYROBP (transmembrane immune signaling adaptor TYROBP)
- VSIG4 (V-set and immunoglobulin domain containing 4)
- WDFY4 (WDFY family member 4)
- ZEB2 (zinc finger E-box binding homeobox 2)
